Gene set: medial part of r6B
Species: Mus musculus (genes given as human orthologs)
Database: Harmonizome dataset Allen Brain Atlas Adult Mouse Brain Tissue Gene Expression Profiles
Set type: tissue
Association: gene-tissue associations by differential expression of gene across tissues
Measurement: gene expression by in situ hybridization

High expression (740):
SERPINA11, TMPRSS7, NT5C, MTRFR, MYBPHL, FAM135A, PCDHGA2, PON3, OTX1, HMMR, UBQLN3, WDR1, DNAJC5B, ATG5, COA3, HCRTR2, ZCWPW1, BAP1, DNAL1, OR4Q3, PNPO, METTL21C, KLF2, PYCR2, ATL1,
OR10J5, MAP1LC3B, ARTN, BCL10, BABAM1, ATP6V1E1, PHB2, ERVFRD-1, HMOX1, CCDC127, RBKS, CREB3, ADAMTSL2, SORD, SLC35H1, NAA60, TMEM17, CFAP299, ADAMTS10, NDUFA2, MSTO1, ZDHHC12, PCDHGA11, TAS2R41, ALOX5,
IPO4, PGRMC2, MANEA, HSPA4L, MBTPS2, ENKUR, ATP5MC3, ACOT8, PDGFRL, GTSE1, SMG6, TSHZ2, VSTM4, SLC36A4, PSMD14, NCOA4, SLC36A1, ATOSB, NAA50, OFD1, ZFHX4, EMD, THTPA, MAP1LC3A, OTOS,
PKMYT1, GMPS, GFRAL, PPP1R14B, GREM2, OR2B11, POLG, POLM, SPATS1, MRPL13, FGF19, TMEM41B, CSTB, SLC51B, ISCU, NINL, TAS2R7, MCOLN1, SUDS3, NCKIPSD, EMP2, EPS15L1, YAE1, FIG4, GPR37,
C9orf85, ALG1, CAPZA3, SPATC1L, EDIL3, SNRPD2, ZFP2, SHD, MOCS2, PSMA8, SGPP1, LRP2BP, FRRS1, AURKA, LETM1, HSPD1, ANTKMT, UGCG, NDUFA5, LONP2, SNX6, ANGPTL1, NUDT15, ZZEF1, ATP8A2,
DYNLT3, CEP162, MLLT11, TMEM135, EPB41L3, DBX2, SMAP2, EIF2AK1, MNAT1, IP6K3, DENND5A, AVL9, FAM228B, CUL4A, UTP3, EMC9, AICDA, PDCL3, G2E3, TMCO1, DTD1, GUCY1A2, SPRYD4, SNRPD3, REL,
BICD2, ERMP1, FOLR2, NME5, PILRB, MRM3, DDX1, RNF166, TMX2, MYH7, LPIN1, ZFP3, ACTR10, FASTK, SNX27, RFX6, FGGY, TUBA3E, ZSCAN29, SNX5, CRYGD, DYNC1I1, AURKB, PDE6D, M6PR,
SFRP4, CDKN2B, CDC25A, SLC22A23, SLC71A1, MAGEE1, DPH7, KIF13B, KRT40, EIF4A3, ACADS, SPOPL, KISS1, WWOX, TM7SF2, USP42, AGPAT3, FRMD4A, PADI1, OTOR, RBM44, HPS3, GCAT, CHURC1, SAMM50,
PPA1, ACTR5, HPS1, TSHR, MRPL4, TRAF3, ANKRD55, MIX23, ADIPOR2, ANKRD28, ACTC1, TAF1, FAM124B, GJA8, TSSC4, PANK4, ISOC1, ATP5MF, B3GNT8, LRMDA, PPM1A, FADS3, OR13A1, TRIM55, SLCO3A1,
LYSMD3, BTD, PEX16, NEDD1, PLCL1, TRAP1, GUK1, C1QTNF9B, CCT7, RNF41, PDZK1, ZNF397, CLIC5, SAMD15, SH3GLB2, MED8, TAAR6, ALLC, THUMPD2, APEH, CCR4, MPP4, CCDC25, ATMIN, DIP2B,
MCF2, TNNI3, NHLRC2, CKAP2L, IGDCC3, BCL2L1, GALNTL5, FBXO28, CYTH2, ZNF641, CCDC177, PIGT, EMILIN3, SEPTIN4, SGO1, DNLZ, SIK3, MTREX, LRRC27, ACTB, EXOG, FABP5, CCDC61, DCAF4, ZC3H6,
ZNF639, STC1, BRMS1L, CHST6, CUL5, ELOVL1, MINPP1, MARCHF5, IGF1, PCDHGA3, PLET1, XCL1, GALM, CCDC32, PLP1, MKKS, GJB1, PI4K2A, ARHGDIG, SLC2A2, TIMCC, AOC2, CISD3, ABCC2, PLBD2,
BCAS3, CCNH, PSMA6, ACKR4, WDR18, MYOM3, STARD10, SACK1H, CKLF, PRSS56, USP54, OR52D1, NOP10, SCNN1G, TRAF5, TMEM50B, FRS3, HOXB13, NAPSA, ZNF438, CTRL, ELAVL2, PSMB2, HLX, WNT7A,
PIP4P2, SMPDL3A, PLEKHM1, ETNK2, PYY, RNF14, PSMD5, PARG, H1-8, MICOS10, CNNM2, TAF7L, EPRS1, PDCD6, OVCA2, HAPLN2, IRF7, SFN, ADGB, SNAPIN, NDUFB7, SLC5A1, PSME3IP1, SNX22, GPR45,
SELENOI, IK, TIMM22, ESD, CTRC, RUFY4, ZNF217, UFC1, ATP5PB, CACNG1, PHB1, TSPAN32, TMEM54, RASA2, SNX19, FREY1, NOD2, SELENOT, CDHR3, AMER1, ATXN7L3, TOR1AIP1, CLTC, PPOX, KLHDC8A,
APCS, PCGF3, PDSS2, SLC25A17, ACP7, POU2AF3, DNAAF5, PSEN1, COG4, FBXO33, RHAG, NFAM1, CCDC124, PDLIM2, SUMO3, YARS1, LMNA, CYSLTR1, ATP9B, THOC5, SHOX2, SGSM3, NOX1, BAZ2B, TRAPPC3,
SMIM12, NUCB1, FCF1, OR51D1, ELF4, PSMB3, OASL, ATP6V0A1, ADAM23, SRPRB, CLYBL, MT-ND3, VPS29, BDKRB2, ANKRD35, MPPE1, CHMP1A, KCNJ16, PPP2R2B, PEX14, CERT1, ARMCX5, POP5, SPRYD7, SOX5,
DNASE1, ACAD8, CLASP1, GABRA6, FBXW8, FAN1, BIVM, AASDHPPT, RUNX1, GAS2L1, ERAL1, TIMM10, MYO6, PRKAR1A, ZFX, CIMAP1D, MMAA, GTPBP8, CCDC38, TMEM185A, ALG2, YIPF6, STMN2, CIB2, ENTPD2,
FBXL7, TMEM255B, EIF1B, DCDC2, ZC3H12C, RRAGC, TEFM, VEPH1, RAB9A, VAPA, PYGB, CHD6, DGKE, EVA1B, DAD1, ATP2B3, EIF3F, ANLN, EXTL2, FOXI1, KLF8, RCHY1, ETFRF1, AKNAD1, TRIP11,
DSC2, BEX3, CLCN6, TSTD2, UPK1B, NXPH2, PHLPP2, WWP2, ABRAXAS2, QPRT, AMD1, RBM27, EIF3I, ADAMTS6, RNF13, IFIT2, CD83, SLX4IP, RIC3, CMTM4, CLDN22, NRBP1, RNF115, SMU1, ATG12,
RNF151, SACK1C, MYL12B, DTNBP1, TVP23A, GNGT1, USP49, PITRM1, PNPLA7, SEZ6L2, IL1R2, MARK4, MRGPRX2, DRG2, TRMT112, INHBE, RIMKLA, SLC38A4, ATP6V1A, RAB29, SLC25A31, ENO1, IMMP2L, NOTCH4, ZC2HC1C,
UTP15, ENDOD1, MAP3K20, PPIP5K2, TEX36, COA4, EIF4E2, USP33, ITGAD, RAP2C, LOC101928991, ARG1, CARD9, RASEF, MICU2, PTPN18, TSC22D3, DENND3, AKR1B1, DPY19L4, MRPS18A, LEPROT, NPHP4, APOB, SNRPN,
TAF13, ELP3, ANKRD34B, NOC2L, CNMD, AP3S2, ORC3, PSMD12, NHS, REX1BD, NSDHL, SH3BGRL2, PNRC1, TAF11, IHO1, TMEM248, CAMSAP3, RBBP5, FUT4, YWHAH, ZNF341, SLURP1, NDUFAF2, AHR, LCTL,
SPINT4, ABCD3, GFI1B, GAS1, ALPK2, PPCS, LMX1B, IFNGR1, HECW1, HSPA9, ZSWIM7, MTRR, RPL24, COPS7A, ALDOC, OMG, PLK1, TPT1, KLF7, HEXIM1, KCNA3, CAPZA1, ATP5IF1, LOC100129924, CATSPERD,
E2F6, ABCA2, DAP3, SMTNL2, MROH7, PBLD, MAP2K7, ARID1A, PLAAT5, RASSF2, NUDT12, DAP, UBE2V2, KAT5, LEMD3, HCN2, IDE, LSM14B, SCEL, GAB3, SLC38A12, MRPS28, MEPE, UBXN1, SERINC5,
COG5, MCM2, CFAP68, PRKRA, UBXN11, ALDH16A1, SNRNP35, MFSD12, MSH5, CHLSN, ATP5MJ, ENAH, FDPS, GNG11, PAG1, TMCC2, FA2H, NEGR1, GIGYF2, TMEM170A, LAMTOR3, RGS2, JKAMP, PPARG, IL7R,
CARMIL2, UQCRHL, SULT1C3, AQP9, EIF3D, MBNL1, KLHL15, BEND3, ZNF503, ACAT2, SLA, PRKN, C10orf88, VPS18, ABHD10, PRDM14, DNAAF11, CHP1, TMEM260, CLEC4D, SFRP2, PELO, MOK, ELOVL6, PSAT1,
VPS26B, TMEM165, KRT222, ZCCHC17, BNIP3L, DNAJB7, MUS81, SYT4, BRCA2, HSP90AB1, PGAM1, CPTP, PALB2, MARCHF2, EIF3J, PI4K2B, COQ7, LRSAM1, LAX1, TSPAN17, CD48, HLCS, DCT, PGAP6, SLC22A13,
KLC4, ACP6, ANKRD52, SEPTIN3, CHPF2, APLP1, KAT8, C1orf115, NECAP1, RAG2, NBR1, MAB21L2, JMJD4, RUSC2, APOBR, KCTD9, NADK2, NGFR, SIGLEC8, SLC39A9, ITGA11, GALNT1, TSPYL5, PPIL1, SLC6A9,
HS6ST2, EXOC6B, LRRC49, RABEP1, TMEM147, SCARB1, FAU, FKTN, GNAZ, MMEL1, MRPL39, PHF20, SRP54, TRIM36, TNNT2

Low expression (661):
TES GPR39 MOXD1 ZNF777 RAPGEFL1 TROAP SPATA46 CELF3 IGSF6 IGFBP5 SORCS2 STK32B INTS13 PDK1 NAT14 C1RL MBOAT2 PIK3R6 SSC5D RAI2 MPIG6B TMEM213 NARF ARHGDIB MMD
CCDC17 IFRD1 XRCC1 ST8SIA2 CENPH PCSK5 GPR156 MIMS2 RC3H1 FCMR PLA2G2F SYT5 TP53I11 MAP3K5 FGFBP1 HIPK1 PRM3 TRMT10C PDXP PCDHGA9 SACK1A IQGAP3 SAXO2 UNC13B DKC1
DIMT1 RSL24D1 ITGAL HTRA3 CASZ1 DNAJB5 CITED2 PLAT KCTD13 PPP1R3C EXOC3L2 ANKRD45 MORN4 HEBP1 MRPL38 DRD3 CDC42SE1 LIPM LRRC66 ZGPAT GPR137C MB21D2 OBP2B ARL13B ZCCHC24
MAPK7 SOX30 MTG2 USP30 FBXL14 KLHL40 ZC3H12D EGR1 SLC30A2 ACE2 CPPED1 GCM2 RTBDN IL23A CIB4 TRIM60 PPP1R17 CBX4 SCN3A RASSF10 CRYZ GAS7 HRH3 ZFAND3 TNFRSF1A
CTXN1 RAP2B MRC1 ANPEP PLXNA2 SIGLEC10 OR1L8 DOCK2 DDX18 LGALS3 U2AF2 CENPE KIF11 TARDBP ZMAT1 SYT1 DCHS1 FMOD CCDC181 SYNGAP1 MTMR12 ARHGAP45 CCNB3 GLOD4 PIGA
BICDL2 C16orf46 ITM2C RAD54L2 DRP2 FBXL20 PDLIM4 NEUROD2 ARAF ITK PRKCG CDX1 BAZ1B CCDC68 C2orf80 SFPQ LRRC56 TPD52L3 PRDM16 FOXS1 SMARCAD1 ENG MPP2 RGL2 ZNF335
LOC390937 ATP4B PAQR3 MEF2D BKGD MICAL2 RADX CASP3 TMIE SPEM1 STX11 ZC3H12A PIGL RRAGD TDRD6 TERB2 ZDHHC6 TM9SF1 CDC42BPA SUGP2 NCAN TBX19 CTDNEP1 LSM11 SSH1
MS4A1 ANKRD53 PROS1 CNPPD1 IQGAP2 TMEM86A B3GNT4 PHC3 TRPM8 KCTD2 ANKRD60 SIX2 WNT10A CDHR5 MEF2A SLC39A4 SOX14 RNFT1 ISM1 ARHGEF26 ACOT2 CLRN1 THEM5 HOXC10 CELF2
PCDH8 FHIP1B PSIP1 SEC22A AGPAT1 DMRT1 HTR7 SSTR1 LILRA5 MALT1 ATXN1 EMILIN1 ITPRIPL1 CENPC NDC80 S100A8 SEC14L2 CSN3 RBM12 CLIC3 GAPDHS MPV17L2 NHERF1 NKAPL MPP3
ZHX3 KCNIP3 ARHGAP33 PCED1B STK11 RFC1 VSIG4 FOSB HS2ST1 SCAI OR1B1 RFC5 LRRC2 ORAI3 ANKDD1B GFRA2 SNAI3 B2M RAB23 GTSF1 CHTF8 VWA2 PAX6 RGS9 SASH1
KCNJ9 ANKRD26 EEPD1 MST1R LACTB2 LOC646862 PSMB8 RBM20 CHRNG ICAM4 PIWIL1 LDHC LTBP4 COL7A1 TNFRSF13C ZC3H18 CIDEA MTCL1 NUP35 TPD52 FAM89A LINGO3 VASN CAP2 NNAT
C9orf78 NR1I2 PFKFB4 LRRC72 POMGNT1 CXCL17 TSLIG2 EP300 PDYN NECAP2 LRRD1 MAZ TIPE2 LRRC32 MICOS13 ZNF518B IL2RA KLHL28 RAC3 WIPI1 NCKAP1L SRRM4 SLC12A9 DDR2 SHISA4
SYS1 FCN1 TMEM196 CXCR3 PTPRB PGPEP1 PRSS16 C1QA CD2 CDKL3 TTYH1 GATD1 INTS14 RNF25 LRRC58 CD200R1L CNNM4 GFY ARK2C TBC1D22B DTX4 GPSM1 RAD51D SYNPR GLRA3
SDC3 IL17F FBXO43 ARHGEF39 PCDH20 CHN2 ITM2A TCF4 IL31RA KY PDLIM5 MIB2 QRFPR HLTF HDGFL3 FTSJ1 IL17RA LSM6 POFUT3 MAP3K2 NMI ZER1 CD47 CTPS2 KCNS2
CREB3L4 TMEM179B CD37 DCLRE1B JPH4 CD68 CBLN1 INSM1 GRIK3 TBCCD1 PRKG1 RAP1B RFC2 USP27X SEZ6L DAB2 MLIP CHRND CLDN19 PLA2G3 BRWD3 HNRNPM CERS6 STXBP5 NPL
ANKLE2 FBXL3 PHF3 GFI1 MCMDC2 PCK2 KIF24 MMP13 TXN2 OR14J1 UGGT2 SMIM24 HNRNPDL PTPN23 SMARCE1 PCDHA7 FAABTP PCDHB3 SLC6A17 TSNAXIP1 TMOD4 CEBPD SEC14L1 MPEG1 SPDYA
PCDHGB3 NTN1 ABCA8 VIPAS39 GPR21 RSPH14 CALHM6 PTPN2 LUC7L2 CPT1B TGIF2 ANKS1B METTL2A LARP7 CDK5R2 MLPH DLGAP5 SLC7A11 CYRIA B9D1 EIF1AX PPP1R26 ARFGAP1 LHFPL4 LUZP2
TRANK1 LDHA ZC3H3 ITPKA ABTB2 ELAPOR1 ARFRP1 CFAP90 PLXNB2 DBR1 GJA3 KLF10 NCF2 SERPINB9 PELP1 CIMIP6 CCDC33 RSF1 EXD2 SERPINE1 MNT LUC7L3 FAM131A TBC1D20 RFX4
RARRES1 PIGS WDR64 TXNL4B PLXND1 TAF1C EYA1 SLC16A11 IMP4 DYRK2 LIPK SIX3 SULT1B1 LOXL4 FAM107B AGER UTP4 AGAP2 ANKRD39 BET1L HVCN1 AP1M2 XPO5 SIKE1 C5orf47
TRPC6 KCNJ4 RASGEF1A NXT1 DAPP1 POLR1D CTU1 MED13L TAC1 RGMB TEP1 C7 NYX MAIP1 CD6 SLC43A3 REV1 NEUROD1 TRIM40 NEIL3 IL5RA JPH2 IER5L GRK3 SYT14
ALPK1 HENMT1 EIF2AK4 CHRM1 XKR4 IKZF3 KIAA0232 ZNF445 PSMC3IP ANGEL1 CST5 TMEM121B PLPPR4 MECP2 CIC TWSG1 CABP5 HIPK4 DDX54 DMRTC2 ARNT ZMIZ1 USP2 IL25 MAPKAPK5
DLG4 WASF2 GTF2A1 RAB8B ABHD13 SUN1 SMC4 ZNF646 PRND FABP6 NGEF DHRS3 MAN2C1 LTV1 KCNK18 PAX1 GCM1 NME6 FZD7 MAGI2 CHRNA3 GDF6 SHISA5 MED30 ADAD1
EMSY MOB1A CENPT TEX46 OSBPL10 SOWAHA MINDY2 SLC46A1 CYP8B1 AKAP14 TM9SF2 AJAP1 KRT39 GLIPR1L2 DNASE2B TRMO SCAMP4 LITAF CSPG4 SPON1 CAPN10 FAM32A KCTD12 GDPD2 NEU3
DGKK DDX46 TAGAP GGA1 SHISA7 SLC19A3 PEX10 PLCH2 SLC25A30 TMEM88 MCCC2 PRSS46P SUZ12 NUDT13 SERINC2 MAD2L1 LAMB3 LCMT2 CYP27B1 KALRN CCDC12 TOB1 KLF14 LYAR C1orf162
ABCD1 PPP1R21 AEBP2 PXMP2 TASOR STYK1 SMARCA1 ZBTB44 STAMBP KBTBD4 ZP1 SUGCT RAC1 CLPSL2 FOXO1 RUFY1 CENPI GRM8 TSLIG3A CHMP4C PCDHGB4 CAMK2A TPGS1 UNK TIA1
SVIL CDIN1 KHNYN GNB4 C19orf81 POP4 MTA2 FEZF2 ING4 PTPN9 FBXL5 FNBP4 YIPF7 KCTD15 EIF4E3 WDR19 CCDC157 MMP25 IGSF21 NEUROG3 RPL21 MOV10 STOX1 USP53 CENPN
THBS2 RBM8A NANOS1 ZNF25 LALBA IL18R1 ZFP41 MPRIP XPOT UBE3D GPR4
